# 19605494-TableS1

Organism: Homo sapiens
Source: Harmonizome dataset GeneSigDB Published Gene Signatures
Set type: PubMedID
Association: gene-PubMedID associations by PubMedID of publication reporting gene signature
Measurement: association by data aggregation

Genes (851):
ABCA1, ABCA9, ABCC9, ABHD3, ACAN, ACAP1, ACE2, ACKR4, ACP3, ACTA2, ACTC1, ACTG2, ACTN1, ADAM33, ADAMTS15, ADAMTS16, ADAMTS20, ADAMTSL4, ADH1A, ADH7, ADI1, ADIPOQ, ADRB1, AFAP1, AFAP1L2,
AGO1, AGO3, AGRN, AGTR1, AHR, AHRR, AJAP1, AKAP10, AKAP19, AKR1B10, ALX4, AMIGO1, AMOT, AMY2A, ANGPTL2, ANKRD28, ANKRD33B, ANO9, ANPEP, AOC3, AP1S3, AP2B1, APOC1, APPL2, AQP3,
AREG, ARG2, ARHGAP24, ARHGAP30, ARHGAP9, ARHGEF28, ARHGEF9, ARID4B, ARRDC3, ASPH, ASPN, ASPNAT, ASPRV1, ASTN2, B4GALT6, BACE2, BCAR1, BCL2A1, BMAL1, BMP4, BMP7, BNC1, BNC2, BNIP2, BPIFC,
BTK, C1orf74, C1QTNF2, C1QTNF7, C1S, C2, CA13, CA3, CACNA1B, CACNA1H, CACNA2D1, CADM2, CALML5, CAMK2N1, CAMK2N2, CAP2, CAPNS2, CASP12, CASP14, CASQ2, CBLB, CBLN1, CCBE1, CCDC138, CCDC141,
CCL11, CCL5, CCND2, CCR5, CCRL2, CD1D, CD200, CD200R1L, CD207, CD37, CD3E, CD52, CD53, CD74, CDC14B, CDCA5, CDCA8, CDCP1, CDH1, CDH2, CDH3, CDH4, CDHR4, CDK19, CDKN1C,
CERCAM, CERS3, CFAP69, CHCHD6, CHRDL1, CHST11, CHST12, CHST2, CHSY3, CIT, CITED2, CLCA2, CLCF1, CLDN1, CLDN4, CLEC10A, CLEC12B, CLEC4D, CLEC7A, CLIC5, CLOCK, CLSTN2, CMA1, CMAHP, CMKLR1,
CNNM1, CNTFR, CNTN3, COBL, COBLL1, COL11A1, COL12A1, COL17A1, COL19A1, COL23A1, COL25A1, COL8A2, COMMD1, COPZ2, CORIN, CORO1A, CPA3, CPE, CPNE4, CPZ, CRABP2, CREB5, CRISPLD1, CRYBG3, CSDC2,
CSF1, CSF2, CST7, CSTA, CTBP2, CTNND2, CTSG, CTSH, CTSO, CWH43, CXADR, CXCL12, CXCL14, CYBB, CYP11A1, CYRIB, CYTIP, DAAM2, DAB1, DAPP1, DCN, DCT, DCUN1D4, DDAH1, DDC,
DENND5B, DIO2, DLK1, DLX2, DLX3, DLX4, DMKN, DMRT2, DMXL2, DNAJC15, DNALI1, DOCK10, DOCK2, DOCK8, DPP4, DSC1, DSC3, DSCAM, DSG1, DSG2, DSP, DTX1, DYRK3, E2F1, E2F2,
EBF1, EBF2, EBF3, ECRG4, EDAR, EDN3, EDNRB, EFEMP1, EFNA5, EGFR, EHF, EIF2S2, ELAPOR2, ELAVL1, ELMOD1, ELN, ELOVL7, ENDOD1, ENPP2, EPCAM, EPGN, EPHA3, EPHA4, EPHA7, EPHB1,
EPHB6, ERC2, ERCC6L, EREG, ESPL1, ESR1, ESRP1, ESRP2, ESRRG, ETNK1, ETS1, EVA1A, EYA2, F2RL1, F3, FAM161A, FAM181B, FAM184A, FAM25C, FBLN1, FBRSL1, FBXO32, FCER1G, FERMT3, FGFBP1,
FGFR1, FGL2, FLRT2, FLT1, FN1, FN3K, FNDC10, FNDC9, FOSL1, FOXD1, FREM1, FRMD3, FRRS1L, FRZB, FXYD3, FXYD6, FYB1, FZD3, FZD5, GAL3ST4, GALNT16, GALNT5, GALNT7, GAS1, GATA2,
GATA3, GCNT2, GCSAM, GDA, GDF10, GDNF, GFI1, GFRA1, GFRA2, GJA1, GJB2, GJB3, GNA14, GNAQ, GNL2, GOLGA7B, GPC6, GPR65, GPR87, GPRASP1, GPRASP2, GPRC5B, GREM1, GRHL1, GRHL2,
GRHL3, GRIK3, GRIP2, GSTM2, GUCY1A1, GZMA, H1-4, H19, H2AC6, H2BC13, H4C11, HCAR2, HCK, HDAC6, HDC, HEY1, HEY2, HIC1, HIP1, HLA-DQA1, HLA-DQB1, HLA-DRA, HLA-DRB5, HLF, HMGA1,
HMGA2, HOPX, HOXC13, HOXD1, HPGDS, HS3ST3B1, HS6ST2, HSD17B7, HSF2, HTRA3, ICOS, IFIT2, IFNG, IGFBP3, IGFBP4, IGKC, IGSF10, IKZF1, IKZF3, IL10RA, IL13, IL17RD, IL18R1, IL1B, IL1R2,
IL1RN, IL2RB, IL33R, IL36G, IL7R, INHBA, INTS6L, IQCB1, IRAG2, IRF4, IRF6, IRX4, ITGB2, ITIH5, ITM2A, JAG1, JAK2, JAM2, KAZN, KBTBD11, KCNE3, KCNJ3, KCP, KCTD1, KDF1,
KDM1B, KDM6A, KDM7A, KIAA0408, KIF13A, KIF26B, KIF2C, KIF5A, KIFC2, KIT, KLC3, KLF14, KLHDC2, KLHL13, KLHL41, KLK11, KLK7, KRT1, KRT10, KRT14, KRT15, KRT17, KRT25, KRT26, KRT27,
KRT28, KRT35, KRT5, KRT6A, KRT71, KRT73, KRT77, KRT79, KRT8, KRT83, KRTAP17-1, KRTAP3-3, KRTDAP, LAD1, LAMA2, LAMA5, LAMB3, LAMC2, LAMC3, LAPTM5, LARGE2, LBH, LCP1, LETM2, LGALS12,
LGALS7, LGR5, LHFPL2, LHFPL3, LHX2, LIF, LILRB4, LIPG, LOC728392, LONRF1, LOX, LOXL1, LPL, LPXN, LRIG1, LRRC15, LRRC8E, LRRN1, LTBP1, LUM, LY6D, LYPD3, LYPD6B, MACC1, MACIR,
MAN2B1, MANBA, MAOA, MAP3K20, MAP3K5, MAPRE2, MARVELD2, MARVELD3, MCHR1, MCM2, MCM3, MCM5, MCOLN3, MED12L, MEDAG, METTL21A, MINPP1, MLANA, MMP12, MMP19, MMP2, MMP23B, MPL, MPPED2, MPZL2,
MRGPRX2, MS4A2, MSI1, MT4, MUC15, MYB, MYCBPAP, MYH11, MYOG, NAB1, NAP1L3, NBL1, NCALD, NCAPG, NCKAP1L, NDP, NDST3, NDUFB4, NECTIN4, NEO1, NETO2, NEURL1B, NEXMIF, NFIA, NFIB,
NFXL1, NID1, NID2, NKD2, NOTUM, NOVA1, NOX4, NPTX2, NPY1R, NR1D1, NR1D2, NR2F6, NRN1, NTRK2, NTRK3, NTSR1, NUP210, NXPH1, OCLN, OLFM2, OMD, OPCML, OSBPL6, OSM, OSR2,
OVOL1, OXTR, P2RX1, P4HA2, PAK6, PALS1, PAM, PCDH10, PCDH17, PCDHB11, PCDHB16, PCDHB3, PCDHB9, PCSK6, PDE1B, PDE3A, PDE7B, PDE8B, PDGFRA, PDLIM3, PENK, PER2, PER3, PERP, PGM2L1,
PHACTR1, PHACTR3, PHEX, PHF3, PID1, PILRA, PILRB, PIPOX, PITPNM3, PKP1, PKP3, PLA2G2F, PLAC8, PLAG1, PLAU, PLBD1, PLCH2, PLEK, PLEKHG2, PLET1, PLOD2, PLPP3, PLPPR4, PLSCR4, PLXNA4,
PLXNC1, PMEL, POF1B, PPL, PPM1A, PPP1R14A, PPP2R2C, PRDM1, PRELID2, PREX2, PRKAA2, PRKAR1B, PRKCB, PRKG2, PRLR, PRR9, PRRX1, PRRX2, PRSS12, PRSS35, PSD2, PSTPIP2, PTGDS, PTGFR, PTGS2,
PTPN6, PTPRC, PTPRK, PWWP3B, PYCR1, QKI, RAB25, RAB27B, RAB3D, RAB44, RARRES2, RASA4, RASSF5, RASSF9, RBM47, RC3H2, RERG, RET, RGS1, RGS18, RGS4, RGS5, RGS6, RGS7BP, RIOK2,
RIOX2, RIPK4, RNF112, RNF144A, RNF144B, RNF150, RNF43, ROR1, RORA, RPL24, RPL7, RPL9, RPRM, RPS6KA5, RRAGD, RSF1, RSPO1, RSPO3, RTL3, RUNX1, RUNX2, RUNX3, S100A14, S100A16, S100A3,
S100A8, S100A9, SAA3P, SACK1H, SAMSN1, SBSN, SCEL, SCN3A, SELL, SEMA3G, SERPINB1, SERPINB2, SERPINB5, SFRP2, SGPP1, SH3D19, SHH, SHMT1, SHOX2, SIRPA, SIRPB1, SKIL, SLA, SLC15A2, SLC16A12,
SLC16A2, SLC1A1, SLC25A23, SLC26A7, SLC35A2, SLC35H1, SLC39A8, SLC48A1, SLC4A4, SLC5A3, SLC5A7, SLC6A14, SLC6A2, SLC6A6, SLC7A3, SLC7A5, SLC9B1, SLC9B2, SLCO2A1, SLCO4A1, SMS, SNHG7, SNRPN, SOBP, SORBS1,
SORCS2, SORL1, SOX11, SOX2-OT, SOX21, SP6, SP7, SPINT1, SPINT2, SPN, SPON1, SPP2, SPRED1, SPRR1A, SPRR2F, SPSB1, SPTLC3, SS18, ST14, ST6GALNAC3, STAC2, STARD10, STK26, STMN2, STXBP2,
STXBP6, SVOPL, SYDE2, SYN2, SYTL2, TAC1, TACSTD2, TAFA5, TAGLN, TAMALIN, TANC1, TBX18, TEF, TENM2, TESPA1, TEX15, TFAP2C, TFAP2E, TGFBI, TGFBR1, THBS1, THBS2, THSD1, TKTL1, TMCC3,
TMED3, TMED8, TMEFF2, TMEM243, TMEM255A, TMEM40, TMEM54, TMOD3, TMPRSS13, TMTC1, TMTC2, TNFAIP8, TNFRSF18, TNK1, TNMD, TNN, TNNI3, TNNT1, TNS2, TNS4, TNXB, TOX2, TP63, TPD52L1, TPSAB1,
TPSB2, TRARG1, TRBC2, TREM1, TRIM24, TRIM29, TRIM47, TRMT61A, TRPC1, TRPM1, TSLP, TSPAN7, TTC39C, TUBA4A, TWIST2, TXNDC5, TYR, TYROBP, TYRP1, UBASH3B, UBE2M, UCP2, UNG, VAPB, VASH1,
VAV3, VEGFA, VEGFD, VGLL3, VKORC1, VSTM4, VTN, VWA2, VWA5A, WASF3, WLS, WNT5A, YPEL2, ZBTB16, ZCCHC18, ZFP57, ZIC1, ZMYM5, ZNF23, ZNF354A, ZNF423, ZNF462, ZNF521, ZNF618, ZNF750,
ZSCAN18

Study: PMID:19605494
Link: http://genesigdb.org/genesigdb/signaturedetail.jsp?signatureId=19605494-TableS1
